Organism: Homo sapiens
Source: Enrichr library Rummagene signatures
Set type: gene sets mined from supplementary tables of open-access papers
Resource: https://rummagene.com/

Labelled down (1823):
TMC1, FAM81A, METTL9, CYB5R1, PKLR, SLC6A15, ADCY2, PIP5K1B, ATRAID, DAAM2, YBX2, CEACAM6, VPS13C, EN2, ZHX2, ARPC1B, KYNU, DCAF12L2, CORO2B, TCN2, JUP, FIBP, SLC5A10, GLUD1, OSCP1,
SLC25A29, FLACC1, ULBP1, ITM2B, AKAP12, PGM1, TIMP3, SGTB, ARRDC2, ARSI, ARAP1, ABCA4, SHROOM3, SLC35E4, PURA, CDK5RAP2, LITAF, DNAJC13, NCAM2, RFC1, RGS14, GOLGA4, MEI1, EPB41L1, UEVLD,
ACO2, HJURP, FMOD, ADGRF4, FAN1, LRRC8C, ZDBF2, PI15, MAP3K4, VEZT, EXOC6B, PAQR4, CSPG4, KIF14, OSBPL1A, ACSL6, TNFRSF19, STT3B, RMI2, ARMH4, APH1B, NSMCE2, SLC16A10, ISM1, GSTM4,
LPAR6, SLC39A14, RNF103-CHMP3, PTGES, ENO2, SMYD3, PRDX3, GAS7, ATXN1, COQ2, DOK1, CAT, GPSM1, TAMALIN, RAB40B, DLGAP1, CLYBL, ADAMTS14, NF1, PRPH, LSAMP, HTR1F, SREBF1, SLC12A5, KLHL26,
BIN3, OPA1, EEA1, CCR7, GGA2, PPEF1, PBRM1, PYROXD2, COL15A1, TRIO, LRRC14B, DBP, PRXL2B, BPGM, CLEC2D, MCHR1, ANKDD1A, CCDC88A, KRABD3, CEACAM7, FGFR1OP2, BNC2, APOD, AGA, ABCB10,
FASTKD2, PDE2A, TGFBR3, MACROD2, NARF, GINM1, SPOP, SAPCD2, UACA, FKBP2, TANC1, CHD5, VPS41, GPNMB, MAD2L1BP, GABRR2, ARMC12, CENPB, DOCK7, PTPN13, CEP97, ARHGEF25, ZC3H6, ME1, PDZD7,
CD96, AMHR2, TSNAXIP1, ABLIM3, WAS, BBS2, ABCD1, SMIM14, GSTA2, RTN4RL1, NFIA, PIK3R3, PDIK1L, HSPA12A, RNF13, GABRG3, TCFL5, PRKCD, OBSCN, TNS2, CCDC171, LAPTM5, EIF4EBP2, CDKN2D, ARID1B,
P4HA3, ANXA2P2, TTLL1, PIGK, GALE, DUSP22, MESD, PKNOX1, CACYBP, ERBB3, ZNF518B, TMEM63C, MARCHF6, S1PR4, IGF2R, MAEA, VPS26C, CCDC91, ADSS2, SETBP1, PERM1, PCIF1, NEK2, TPP1, TECR,
HEXIM2, PICALM, HIBCH, MPRIP, ZNF48, JAKMIP2, KANK1, CEACAM1, ACOT12, GNG10, SLC26A1, MCF2L, EEIG2, DSCC1, CFAP97, TTC8, PLEKHG5, LAMA3, STON1-GTF2A1L, CROCC, GLDC, BCKDK, ESYT1, ATP11A, GPRC5D,
USP32, STX11, PPARGC1A, PLCG1, SLC24A5, SRBD1, FRY, PIF1, P2RX7, BMP2K, CD109, AGL, DAPL1, PI4K2A, C1QTNF1, ALDH7A1, CPS1, CHRNA9, KIF23, SASH1, LONP2, BCDIN3D, GSTA5, MYLK4, DPEP2,
ATM, GBA1, PLD4, CAMKK1, RABGAP1L, RDX, PHF10, C1QTNF3, ABCA9, ERC1, KIF3C, ISG20, KCNQ5, FZD9, TET1, RAP2A, ADCK5, PSAP, GRAMD1B, SLC23A2, GNAZ, IRF2BP1, IGSF8, ZNF629, TRIM66,
TOP2B, PRAF2, MCTS1, IFT81, ERO1A, TLE6, ATP8B2, PLXNB3, COL11A2, PBK, HPS3, NRG3, MS4A15, TRPM3, TPM2, PYY, PRXL2A, LRRC75A, RARB, GNG5, CA14, ZDHHC13, ST3GAL2, STAT5A, PLEKHH1,
JAK3, ZBTB8A, QPCT, MAP3K12, FAM151B, KIAA1549L, TTC23L, ISYNA1, MINPP1, STX7, ABCB4, IFITM3, MTMR1, ANKRD44, ERBIN, TRIM24, HEG1, SESTD1, MBOAT1, COL6A3, BAIAP2, TAOK3, PHTF1, ZCRB1, CCNB2,
CHAC1, CNTLN, SLC2A4, SH2D6, RRP36, AHCYL1, TTC3, MEIS2, DNAAF9, AVPR2, MLEC, HMGCR, CACNB3, PEX12, LURAP1, CDC16, RRBP1, MSRB1, MEIS3, EXOC4, AEBP1, SH3BP5, SLC43A3, MAML3, MYT1,
SLC29A4, IL11RA, DNAJC4, HTR2B, MASP1, DNAJC7, PARVA, BLTP1, REV3L, BLTP3A, TAF1B, SYNJ1, RAB17, SMC4, GNPTAB, EPS15L1, PLEKHO1, BFSP2, KCNJ13, IFITM2, RFX4, CENPU, SNX4, DGKE, TENT5C,
NCALD, NR3C2, GNS, MAFB, PDE4D, GPAM, RFPL3, LRRN4CL, ITGA6, IL6R, CABLES1, ECE1, ZDHHC20, FEN1, HSPB7, IREB2, PODN, AFAP1L1, PCTP, TBC1D14, CTNNB1, ROBO2, SNTA1, SCCPDH, AQP2,
RDH11, FABP7, FN3KRP, SPATC1, AAK1, TPCN2, HERC1, B3GLCT, CTBP2, EPHB3, CHAMP1, RPN2, NDUFV3, B4GALT6, SUCLG2, BTBD8, DNM3, EGR2, ABCA8, CLN6, MGAT5B, TYR, KSR1, PSG9, CFAP65,
DLGAP5, C2CD2, CNTN1, ENDOD1, BHLHE41, LIPG, NR1D2, NAGLU, KCNAB2, HK1, GLMP, TMEM52, CDC42EP3, CD248, ACOX3, MNDA, SLC25A1, SHROOM2, KREMEN1, VPS35L, PMM1, HAUS5, GALK1, TACC1, TMEM170B,
NNT, CUL4B, SLC37A2, TTC16, CERCAM, RPS6KA5, COPS8, MEGF8, HAS2, FCHO1, CDC20, LAMP2, HCFC2, LAMA1, RAET1G, STAT5B, FAM167B, RGS12, PTPRU, UVSSA, ANO5, LRIG1, CAPG, BSG, CCDC136,
UBE2S, AGXT2, SEMA4C, TGFBR2, FKBP9, E2F2, IRF2, DEF6, PPFIA1, VWA1, ONECUT1, SNAI2, CERS4, EXOC6, SFMBT1, MICOS10, CPEB3, PDF, ARHGAP4, SLC12A9, LRRFIP1, NT5DC1, TP53INP2, TMCC3, SFTPC,
SYT17, INSIG1, BPHL, DNMT3A, CHID1, TOGARAM1, UBE2U, DMXL1, RALB, ZNF318, SLC39A11, WIPF1, PIGT, DIPK1B, RAB7A, MEIS3P2, GPR137B, SELPLG, SLAIN1, HPD, PIP5K1A, PRKACB, ANKRD28, SYT11, RPS6KC1,
YWHAQ, CCDC138, PURB, LRRC8D, EPS8L3, MXRA7, RGS10, KLHL41, SCARB1, MAMSTR, FNDC5, PPP1R12A, ATP6AP1, PNPLA8, PFKP, GDF11, NSRP1, TMED10, PHGDH, CEP131, DNA2, TSPAN10, RASSF2, B4GALT5, PDIA6,
DCXR, TP53, KNL1, CAMK1G, MOCS3, GYPC, CIRBP, EPHA4, CHD6, BTD, ST6GAL1, NAV1, PTTG1IP, CRACD, COX18, HTRA2, SIAE, TLCD4, ATP6V1C1, GALNT3, LRCH1, DYNC1H1, PNKP, LAMC1, SDC3,
PRIMA1, CBX4, PHOSPHO1, RAB40AL, ZMYM3, LAMTOR2, PPP1R3B, SIGLEC1, MFAP3L, MAPK10, UBA7, TMEM268, PHF14, DNASE2, ATG16L2, HADHA, SLC39A6, CAMK2G, CARD14, HDAC4, GFM1, ANKRD9, GSDME, SCAPER, SHROOM1,
SLC6A17, RAD54L, SOD3, FCHSD1, SLC67A1, MSI1, PARVB, CPXM1, IRF4, VLDLR, ZAP70, PKD2, CDC42BPA, MIB1, CYP27A1, SPC25, WASF1, GPR4, NTN1, TMEM204, DUT, SLC19A2, APLP2, TECPR2, OMG,
CTSZ, QTMAN, RASGRF1, SH3PXD2B, TBC1D5, MCCC1, CNIH3, RNF223, NFIB, PCCA, MEAK7, IGSF11, ROBO1, IFT88, NOTUM, LDLR, ATP1B1, EIF4G3, EPHA3, PRF1, MAPK3, RGS7, TMEM37, RNASEK, MCTP1,
FSTL1, KCNU1, KIF4A, CES5A, ADCK2, WIPF3, KLHL38, MICU3, OPLAH, PLBD2, UBR5, TFEB, RTTN, APP, BBS5, CRELD1, UBE2V2, ABTB1, EHBP1, ANTXR1, MYLK3, LMNTD2, PCSK6, MYO18A, SLC12A7,
LRP12, ZDHHC4, SLC49A4, TBCK, NIN, SCD, GSTM1, ACSL3, NFATC4, CD59, AFDN, RHOJ, FLRT2, CDH12, DDOST, STRADB, COL19A1, B3GNT7, SDCBP, S100A16, AQP5, ST6GALNAC2, CRB1, SUMF1, TOP2A,
CITED4, SHROOM4, TDRD7, FYB1, MLH3, RIMS4, FAM161A, SLC18B1, EPG5, S100A13, G6PC3, PWWP3A, RAPGEF1, OR7A17, AGAP1, AACS, CCDC28B, RHEBL1, CEMIP, YWHAH, FNBP1L, DSC2, ULBP3, LZTS1, TMEM101,
NTN5, MITF, PTPN11, SH2D3C, CTSB, GPAT4, DDX42, TNFRSF14, CORO1C, ITSN2, TBCD, LRRC73, CPT1A, ACTN3, TMEM181, BLK, STK39, EIF4E3, DIP2B, ENPP1, AGPS, ASPH, LGALS1, NIPBL, PLD1,
PLA2G6, MLPH, OCA2, DHX32, JAG1, ATP8B3, TMEM169, CSGALNACT2, CREB3L4, TEX30, HMGB1, MEGF9, ASIP, TRIM62, UQCRC2, CORO6, CFAP43, ASB9, COQ5, PRKCE, MFSD11, SGK3, ST8SIA1, SLC30A3, FAM163A,
MYO16, RNF130, STUB1, PHF7, SCRN2, PIP4K2A, MMEL1, PAXX, KIF20B, ECHS1, PACSIN2, OAF, BRCC3, RETREG2, SEMA6A, PLXNB1, BCL2A1, HPCAL1, ATP1A1, KIF18A, MATN2, DAB2, MEIS3P1, NUCLEOLIN, PSEN2,
FAM228A, ARHGAP25, SPECC1, CBFB, KCNH3, GUCY1A2, RNASET2, SORT1, IDH1, MIGA1, DNER, ADGRB2, CDC45, CPEB1, PPM1L, OCEL1, ADGRG6, MTSS2, ASAP2, COL25A1, PLEKHA2, TOB1, ARHGEF10L, IGFBP2, RPL10A,
MYRF, ENHO, HMGCL, GLB1, KIF4B, PER3, NHSL3, ASPM, PLXNA2, OR7C2, UBA2, SCAF8, NOX4, CDS2, GALT, PRDM11, HOMER3, CDK18, SLC45A2, TSPAN3, NAT8, PIK3CA, PRELP, PRPSAP1, PLEKHO2,
KIFC1, HMCN1, SCG2, ARHGEF18, POU3F2, ZNF365, SLTM, RFPL4AL1, TMEM117, KCNK2, PPARA, PPARD, ATP2B4, ENDOG, UXS1, TP53BP2, MRPL35, RPS6KA2, PIR, TMEM178A, WNT5A, ADGRG5, PRKAR2B, PGF, ATP6V0A1,
SOX10, RPA1, STARD5, MRPL28, STOX1, RAD51B, TRPT1, SLAMF8, CNTRL, PLK4, SMDT1, SDHB, NRG2, LUC7L2, DNAJC28, SYNE2, GAB3, SOX6, ECM1, ACACB, MCM3, STARD10, RNASE1, HYLS1, CCNB1,
MYO10, CERS6, TNK2, ARHGAP32, TLR1, IGSF3, RTF1, IFIT1, CHSY1, RBL1, ROPN1, SWAP70, PEPD, FAM124B, ZNF106, SEC14L1, FDFT1, TUBB4A, STON1, TNFAIP3, ATP6V0B, ZBTB22, RXYLT1, CPNE5, NIPSNAP2,
LRP6, CPD, ACAP2, ACSF2, FAF1, PSG7, ROGDI, QDPR, NAV2, DOCK3, RNASEL, TMEM135, ADAM23, PCSK9, FIG4, MPP1, EXO1, FN3K, PRUNE2, RAB11FIP3, SLAMF1, ADGRG1, ATOSA, ADAT1, TMEM245,
BCOR, INPP5F, MS4A8, PPP1R1B, NKX1-2, NSG1, ORAI3, DIP2C, KTN1, RIMS3, F8, LCP2, TMX4, TBC1D2B, RMDN2, PKN2, PIK3CD, GPR174, MRPL44, OLIG1, VAV3, MYH10, TPPP, TMOD1, KCNH5,
PSIP1, RFPL1, PPP1R3F, SHCBP1, IVNS1ABP, CEP350, RAP1GAP, RBBP7, SPP1, PLCD1, USP35, LPIN1, GSTA3, CDC27, KRT79, ETV1, OPN5, STAT1, ZNF536, PNPLA3, ADAM11, PDE6D, SFI1, IQCK, HPGD,
CD93, DBI, PDE4B, PLOD2, TOP1, SLC1A4, PSG8, LTBP1, FAIM2, NARS2, GTF3C6, DENND2A, FYCO1, ATE1, B9D1, LDLRAD3, KIF22, RAET1E, CXXC5, XPNPEP1, FGF12, MELTF, GPM6B, DENND2D, ITPK1,
ZFP36L1, HEXD, FNIP2, SUPT16H, FRMD4B, MDGA1, SHISA4, CTSL, PPP2R3C, EBF1, MYO1B, MTMR6, ZNF366, CCDC15, KIAA0319L, LIMS1, GRK4, GPCPD1, SPARC, VDAC1, RHOQ, ST3GAL5, ATRNL1, CACNA1H, FAM110D,
FIS1, SACS, MRPS7, TRPV2, SMPDL3B, TTC39B, EDNRB, ETS1, ST3GAL1, KCTD3, SGCD, MTHFD1, SOAT1, CCDC184, IQUB, ACBD4, CPT2, SLCO5A1, A4GALT, MOXD1, FMN1, ZMIZ1, CAMK2A, ZCCHC9, PTPN1,
NRM, PRRT2, EEIG1, SIPA1, DLAT, PLTP, ESRRG, DDI2, OGDH, RTKN, MNMIP1, ANXA13, IL1RAP, CCT7, SNCA, IGFBP5, PAPSS1, HRC, MANF, ABCB9, DMKN, WIPI1, MLANA, MTX1, PTGDS,
GPR146, OSGEPL1, ZFPM1, NCAPH, BAAT, LRPAP1, PSG3, CRTAP, SPSB1, ANKRA2, FST, TNFRSF1B, THEMIS2, NUDT9, CHPT1, MCAM, PDE9A, NXPE3, FBXL14, GSTA1, CFAP20DC, SMC2, AQP6, NLGN1, AMACR,
AQP4, SNX6, ADGRA2, PLEKHH3, FGFRL1, LDB1, CNP, LYST, SHTN1, MGLL, LAMB1, ARHGEF17, HACD1, SH3TC1, ARMC9, SERPINE3, PIGZ, TSPAN7, CFDP1, PLEKHA5, OR7C1, TNFSF4, CBX8, SHC3, EBF3,
STK32A, NRN1, TTYH2, VPS13A, ATP1B2, RASEF, PCSK4, PADI3, MYO1D, HAO2, PARP1, OSTM1, PAPOLA, ARHGAP28, USP6NL, APCDD1, GEM, PTPMT1, ZFYVE16, FGR, DCAF12L1, SH3PXD2A, TRMT9B, STKLD1, RNF213,
GPRC5B, TRUB2, TEF, FIGLA, FAP, LARGE1, DYNC2I2, BBS9, KIF1A, ACLY, PIP4P2, AGPAT2, REPS2, HSPB2, TPX2, XYLT1, GRID2IP, CTLA4, RECK, FAM234B, WFDC1, CDH3, DGLUCY, GNG7, KCNJ10,
FBXO32, STXBP6, SNX25, ST6GALNAC3, RBL2, ASAH1, RAB20, DDB2, NAGS, AGAP3, ADAM12, AKAP11, GNG5B, SNX21, MME, DNAJC10, SPATA13, SPATA20, ADD3, MMAB, ADRA1B, PCBP1, HEATR5A, AK7, AHCYL2,
SLC6A12, PCYT2, CENPF, SNUPN, SPON2, CEP68, WDR26, ANXA6, STUM, ADAM10, ANGEL1, RPS6KA1, LIG1, HABP4, EEFSEC, TLE2, SLC5A4, SACM1L, ARHGAP42, ZCCHC24, SEMA6D, FRAT1, CAP2, MMP14, ADAMTS16,
MTA3, DISP1, CC2D2B, RGS20, TARS3, CCDC146, TPGS1, AMOTL1, VEPH1, HELZ, PRODH, HOGA1, ATP6V1E1, KIF2A, SLCO2B1, GALNT2, PSG6, CDNF, A2M, ILKAP, FCRLA, ATG4C, MPZ, LMF1, BRCA1,
HYOU1, CIT, TMEM234, SIPA1L2, RAC2, MICALL2, AMZ2, APC, CISH, COL6A1, ABCA7, MICAL1, CHST14, ADGRB3, RAD51AP1, TGFB2, ZNF438, SPTAN1, ALG14, SLC26A2, ROPN1B, PDK4, ANXA2, STAM, DTNB,
CMIP, MDGA2, BMPR2, CPEB2, GATA6, M1AP, BIRC7, KCNA2, TSPAN6, SIL1, TBC1D1, TMEFF1, CTSV, MEGF6, PON2, MERTK, DIPK1C, LBH, NCKAP5, DIAPH3, LRP8, ITGA9, KIAA1549, NES, RHOBTB2,
CFAP61, CDK5R2, ADAMTS17, HSD3B1, RAB5B, SPTBN1, ACSF3, MMP16, SYAP1, KIF11, CCDC24, PHTF2, ATXN10, FBLN7, PSD2, CYFIP2, LIMS2, ME2, BCL2, FAM174B, TRAK2, GLUD2, SYT5, RASA2, RIPK4,
GJB1, KIF13B, PCYOX1L, H1-2, CHST9, TUBB2B, PLSCR1, PLEC, SELENBP1, ACTR6, WWTR1, RAET1L, MX1, GRIN1, RASGRP2, UBR4, ACO1, LCN12, PLEKHA4, SFRP1, SPIRE1, MX2, HASPIN, ATRN, NHERF2,
CHL1, POPDC3, TAP1, CPQ, PARP10, PIEZO2, SH2D1B, SMARCAL1, BCAS3, CD302, BNIP3L, PANX1, NUCKS1, MYBPHL, TF, PROS1, SDCBP2, SSPN, PPFIBP2, ANKRD45, HAGH, MAST1, PIK3CB, ERMP1, ACTR1B,
NMNAT2, GPI, RAB32, NIPSNAP1, PAQR8, LUZP1, GHR, UBR2, SEZ6, IGDCC4, RAB40A, FBLN2, FAM167A, PRIM1, CST3, PRPF40B, RCBTB2, E2F7, FCGR2A, NAT8B, NPHP4, PGP, TLK1, RCN2, SHANK3,
ACP5, EFEMP2, FAM117B, BDH1, LDHD, GPR19, EGF, GPR143, STXBP1, NR4A3, AFG3L2, CD207, CPPED1, ARHGAP35, TRAPPC13, GXYLT1, SLC47A2, ACTR3, RGS17, ACSL5, ARF3, ZNF618, SERPINE2, SLC25A13, SMIM24,
ACAA2, NAB1, ITGA11, DIPK1A, PPIB, WASHC5, SEC63, TMEM97, TLE1, CKMT2, CCP110, ZBTB37, SMIM19, ANKRD6, PDE4DIP, EMC2, AFF3, ARPC3, CYB5D2, DHX58, CUBN, TBC1D2, MICAL2, AASS, ADHFE1,
TBCEL, VPS11, PLP1, COMT, CHMP3, MC1R, ALDH1A3, SHH, EPAS1, GMDS, AARS2, OSBPL9, DYNC2H1, MBP, DOCK1, FMNL1, TOP1MT, XRN1, PXK, FMNL2, ATF6, SULT1C2, VAMP3, KIF16B, VPS54,
AGRN, LIMCH1, COPS6, PPAT, LCA5, TKTL1, ATOH8, CCDC85C, PHC1, GSTO1, USP6, NEMP2, TMEM86A, PANK4, VWA2, NT5M, HP1BP3, PLXNC1, IFIT1B, ZNF704, EXTL1, AMZ1, TYRP1, CHGA, FEM1B,
ATP6V1H, PLEKHG1, RTN4R, HBS1L, VGF, TRIM32, ITPKB, CD47, GAL, DISC1, ARRB1, TYRO3, EIF2AK1, MCOLN1, MRPS28, DOCK10, EPB41L5, ZNF648, CALR, PRKCB, POLQ, USP13, NPC2, TMEM51, TUBB2A,
EXOC2, HSD17B14, STARD13, SIGLECL1, MDH1, DCPS, ERVFRD-1, KIF3B, PPY, EGR3, SLC29A2, SCARF2, SLC25A35, HEXIM1, CHD3, CHST11, RFPL2, IGF2BP3, GAK, XXYLT1, SLC2A13, KCNIP3, RNF39, DICER1, MAN1A2,
HACD3, TMX1, HSD17B12, TRIM63, USP1, RNF144A, TCF25, SPPL2A, MTDH, PEX11B, ST3GAL4, KLHL6, CAMKV, FAM184A, BNIP2, DFFA, PCDHGC5, TRIP6, DSC3, SCAMP1, RASD2, NINL, IGF1R, TRIB2, MPND,
DNAAF11, VPS50, RANBP9, MAP1B, MSANTD3-TMEFF1, CREM, VAPA, KREMEN2, SGSM2, LMLN, RBM44, KLF15, E2F8, CDON, ANK2, ALDH1B1, KIF21B, DCT, ANO9, ADAM9, ARHGAP31, GRK5, PYY3, DEPDC1, HSD3B2,
TYMS, MAP7, SLC47A1, GYS1, IL17D, ATP4A, BAMBI, DENND4C, NRXN2, ADAMTS8, TCP11, BLOC1S4, MAPK8, OR7A10, ZC3H12C, MOCOS, ATP6V0A4, PEBP4, ZFYVE28, TTC7B, VAT1, FANCE, P2RX4, FAM20B, GPD1L,
RPL3, SLC16A7, USP48, MAP6, SLC38A6, STXBP5, EXOC7, ZHX3, RFLNB, RAB27A, RFPL4A, COBL, ALDH2, HPS6, C8orf44-SGK3, KLHL7, HES6, GSN, APOO, MET, SCMH1, AKAP7, SIRPA, HAUS1, FAHD1,
SSR4, INCENP, PGAP3, GPM6A, SIGLEC24P, EPS8, CD99L2, SHFL, P3H3, DSP, CHD4, PRR11, NRP2, GSTM5, SLC33A2, WDR91, SLC44A1, MARCHF7, ABL1, OASL, ZPLD1, SLC8A1, ASAP3, ASH2L, SARM1,
TMEM8B, LINGO1, HINT3, SLC7A2, DDX25, PCCB, SERINC2, CLTRN, ELAPOR2, D2HGDH, NCOA1, THPO, JAK1, SLC27A1, PTK7, PSG4, ZFYVE9, ESR2, APPBP2, TMCC2, LONRF1, LIPT2, CD44, MSRB2, VGLL4,
NCCRP1, ATP6V1B1, ITPR2, SLC26A11, ST6GALNAC1, ARMC2, PDE3A, RUBCNL, GCC2, TRPM1, NHSL1, BEST1, CDC25B, HSF4, TM4SF1, AZIN2, PSG1, CLOCK, CISD2, NDUFB11, CLASP2, MICU1, TMEM255A, CD244, PSRC1,
IFT57, EID1, CRYGC, RFX3, VCL, CACNA1G, UBB, PYHIN1, BTG1, RNF157, HADH, RLBP1, MIS18BP1, CTTNBP2, CEP170, CEACAM5, MYO5A, PBXIP1, JKAMP, APOLD1, CAPN3, DYRK1A, SMPD2, GRK3, KCNC4,
TGFBR1, DCSTAMP, S100B, TMEM107, AIM2, GJC3, RAB6B, ARHGAP26, TKT, PRCD, NRROS, FKBP5, PPP1CA, CDH5, XRCC5, ITGA7, PLEKHA6, ULBP2, IFNAR1, SLC2A10, HIF3A, HIPK2, TNFAIP8, NEUROG2, AFAP1L2,
OLFML2B, EIF3A, CTSF, FGGY, DHPS, KYAT3, XRCC1, LRRC4B, ATP6V1G1, CACNA1D, FADS2, MYO1E, SLC31A1, SYTL2, RFX8, PYGL, ARSA, ABCB8, CBLN1, CCNA2, CRYL1, FZD6, SEMA7A

Set: PMC4407272-elife06857s003.xlsx-BRG1 30Bound Down-List-Ensembl Gene Id
Study: PMC4407272
